Organism: Homo sapiens
Source: Enrichr library Rummagene kinases
Set type: gene sets mined from supplementary tables of open-access papers
Resource: https://rummagene.com/

Genes (386):
PRKG1, CLK2, CSNK1A1, EIF2AK2, PLK1, FLT1, DCLK1, STK36, ZAP70, IGF1R, PHKG1, MAP2K6, ACVR1B, MAPK3, HUNK, MAK, SIK3, MAP3K3, CDC42BPA, MAP4K3, ITK, PAK5, MKNK1, MAPK1, SGK3,
MAPK8, STK10, NUAK2, FGR, TESK1, STK26, NEK4, TSSK3, MST1L, IKBKB, MAP3K19, CDK15, NLK, MELK, PRKCH, ROS1, PRKCD, NUAK1, MAST1, GAK, TPTEP2-CSNK1E, HIPK1, AAK1, PIM1, PIK3CA,
STK32B, PIP5K1A, FRK, NEK2, CHUK, RIOK1, AURKC, RPS6KA2, AKT3, KDR, PTK6, BMPR1A, HCK, BTK, ACVRL1, LTK, PKMYT1, SRPK1, EPHA4, JAK2, MINK1, EPHB6, CAMK2B, FES, SRPK3,
ERBB2, CAMK1D, WNK1, MAP4K2, FGFR2, EPHA6, PIK3C2B, NEK11, JAK3, TGFBR2, CDK11B, STK17B, GSK3B, RPS6KB1, MAPKAPK2, SGK2, SYK, STK25, TSSK1A, ALK, CAMK4, ROCK1, TEK, CAMK1, NEK7,
LRRK2, CDK18, TEC, VRK2, TAOK2, DSTYK, MAP4K4, STK16, NEK10, ROCK2, RPS6KA1, CLK3, NTRK2, MYO3A, PHKG2, MAP3K13, NTRK3, RAF1, INSRR, SRMS, PRKD2, GRK3, TGFBR1, CAMK2A, SIK2,
COQ8A, MAP3K1, PRKD1, SBK1, TSSK1B, C8orf44-SGK3, WNK3, FLT4, CDK9, CDK17, MAP3K10, LATS2, IRAK1, MAPKAPK5, DYRK1A, PIK3C3, CDKL1, MET, WEE1, TXK, MAP2K2, MAPK15, TRPM6, RET, PIP4K2C,
ERBB3, RIPK4, CASK, MAP3K5, NTRK1, RPS6KA5, DYRK2, PRKD3, STK11, PAK3, MATK, PTK2B, MLKL, LCK, CDK16, GRK4, MAP3K11, TTK, CAMKK2, TBK1, TYRO3, MAP3K2, PDGFRA, PIM2, BMX,
DMPK, BUB1, CLK4, MAP2K3, MTOR, MAP4K5, WEE2, PIK3CD, LYN, WNK2, MAPK7, CSNK1G3, CAMK1G, AXL, LIMK1, PIM3, CDK7, MST1, IRAK3, MAP3K4, PIP4K2B, FER, DAPK2, PLK3, NEK6,
STK24, ULK3, HIPK3, OSR1, PRKY, RIPK1, CDC42BPB, ERBB4, HIPK4, CDK14, BRAF, PIK3CG, HASPIN, MARK3, FLT3, MST1R, EPHB1, MAP2K4, NIM1K, CDC42BPG, BRSK1, RIPK3, DCLK2, BUB1B-PAK6, CDK2,
PAK1, CAMKK1, TNNI3K, PDPK2P, BMPR2, TIE1, TAOK3, JAK1, BRSK2, DDR1, CDKL5, TAOK1, PASK, PLK4, HIPK2, PAK6, TLK2, MKNK2, CDK3, EPHA2, EPHB4, MYLK, SLK, ULK1, DAPK3,
CAMK2G, SRPK2, PAK2, EPHA5, RPS6KA3, PRKG2, CSNK1D, COQ8B, RPS6KA6, CHEK1, TLK1, SNRK, WNK4, BLK, INSR, MERTK, MAP2K7, GRK2, TYK2, MAP3K20, PAK4, CSNK1G2, PDGFRB, RIOK3, PI4KB,
CDK10, FGFR4, MAP4K1, EPHA3, PRKX, CAMK2D, PTK2, SGK1, PDPK1, ACVR2A, FGFR1, CDK13, ACVR1, CSK, CDK8, PIP5K1C, PRKCE, TNK2, SRC, EPHB2, PIK3C2G, CSNK2A3, LIMK2, BMPR1B, STK39,
RPS6KA4, RIOK2, DAPK1, IRAK2, STK38L, CHEK2, ULK2, MYLK2, MARK2, CSNK2A1, PKN2, FGFR3, MAP2K1, CSNK1E, PIKFYVE, STK3, EPHA1, EGFR, AKT1, IKBKE, MAP3K9, RIPK2, AURKA, NEK3, EIF2AK1,
DCLK3, EPHA8, MYLK4, CILK1, ACVR2B, STK33, CLK1, EPHA7, NEK1, GRK1, NEK5, ABL1, STK32A, TNIK, PLK2, AKT2, ANKK1, TNK1, DDR2, MAP2K5, CDK6, PIK3CB, CDKL3, EPHB3, LATS1,
FPGT-TNNI3K, STK35, STK32C, CDK11A, ERN1, MAPK10, IRAK4, CDK12, CIT, FYN, MARK4, CDK4, CDKL2, PKN1, CDK1, NEK9, MAPK9, MAP3K15, ABL2, GSK3A, KIT, AURKB, PRKCQ, MARK1, CSF1R,
MUSK, CDK5, DYRK1B, CSNK2A2, CSNK1G1, MAP3K6, CDK20, EIF2AK4, PRKCI, BMP2K, MYO3B

Gene list: PMC7082118-oncotarget-11-943-s002.xlsx-404 Nonmutant Kinase-Binding Affinity Of Quizartinib AC886 And Other FLT3 Inhibitors To All 404 Nonmutant Kinases FLT3
Study: PMC7082118
